Organism: Candida albicans SC5314
Source: Gene Ontology annotations
Aspect: biological process
Evidence codes: IEA electronic annotation

Genes annotated directly: acts upstream of or within, IEA (5):
- CDC28 (cyclin-dependent serine/threonine-protein kinase)
- CDC14 (phosphoprotein phosphatase)
- CDC5 (polo kinase)
- CLB2 (B-type cyclin)
- IPL1 (aurora kinase)

GO term: positive regulation of mitotic sister chromatid biorientation
Any process that activates or increases the frequency, rate or extent of mitotic sister chromatid biorientation, the mitotic cell cycle process in which sister chromatids establish stable, end-on attachments to the plus ends of microtubules emanating from opposite spindle poles, oriented such that separation can proceed.
Identifier: GO:0140429
Parent terms: is a response to mitotic cell cycle spindle assembly checkpoint signaling; is a repair of mitotic kinetochore microtubule attachment defect; is a positive regulation of attachment of mitotic spindle microtubules to kinetochore
Regulates: positively regulates mitotic sister chromatid biorientation
